Structure: future brain (part 1 of 2)
Species: Mus musculus
Database: Alliance of Genome Resources curated wild-type expression
Identifier: EMAPA:16089
Parent terms: part of neural ectoderm; part of head
Child terms with annotated genes: future brain neural fold (154); future midbrain (535); future prosencephalon (207); future hindbrain (797); prosencephalon (229); future forebrain (9173); brain ventricle (649); future brain floor plate (6); midbrain-hindbrain junction (202); future brain marginal layer (4); future brain roof plate (44); future brain ventricular layer (3178); forebrain-midbrain boundary region (1002); neuromere (282)
Aspect: anatomical structure
Further genes annotated only to more specific terms: 8719

Genes expressed here (563):
- Acap3: (TS16, western) PMID:27330119
- Acat1: (TS15, RT-PCR) PMID:7510589
- Adam23: (TS16, RT-PCR) PMID:14697522
- Adamts1: (TS16, RNase protection) PMID:12049787
- Adamts5: (TS15, RNA in situ) PMID:12466855
- Adgre1: (TS16, immunohistochemistry) PMID:10567732
- Adgrv1: (TS13, RNA in situ) PMID:11606593
- Adnp: (TS16, RNA in situ) PMID:12888219
- Agtr2: (TS15, RT-PCR) PMID:24288149
- Ahcy: (TS14, RT-PCR) PMID:34702858
- Aimp1: (TS13, RNA in situ) PMID:10878614; (TS14, RNA in situ) PMID:10878614
- Akt1: (TS15, RT-PCR) PMID:28340616
- Aldh1a2: (TS15, RT-PCR) PMID:18399539
- Aldh1a3 (aldehyde dehydrogenase family 1, subfamily A3): (TS15, RT-PCR) PMID:18399539
- Aldh7a1: (TS14, RT-PCR) PMID:34702858
- Alx1: (TS15, RNA in situ) PMID:19598128
- Alyref: (TS15, RNA in situ) PMID:24146773
- Amer1: (TS15, RNA in situ) PMID:20503382
- Amer2: (TS15, RNA in situ) PMID:20503382; (TS14, RNA in situ) PMID:20503382
- Apcdd1: (TS12, RNA in situ) PMID:15465500
- Arhgef10 (Rho guanine nucleotide exchange factor 10): (TS13, RNA in situ) PMID:14508709
- Arid1a: (TS15, RNA in situ) PMID:11318604; (TS13, RNA in situ) PMID:21647563
- Arnt: (TS15, RNA in situ) PMID:9545558
- Arnt2: (TS15, RNA in situ) PMID:12502753
- Ascl1: (TS15, RNA in situ) PMID:8217843
- Astn1: (TS16, western) PMID:20573900
- Astn2: (TS16, western) PMID:20573900; (TS16, northern) PMID:20573900
- Atf4: (TS13, RNA in situ) PMID:11025215; (TS12, RNA in situ) PMID:11025215; 1 more
- Atg9b: (TS15, RT-PCR) PMID:29031735
- Atoh1: (TS15, RNA in situ) PMID:24146773
- Atoh8: (TS15, knock-in reporter) PMID:23836893
- Axin2: (TS13, immunohistochemistry) PMID:29109536
- B130002B16Rik: (TS15, RT-PCR) PMID:23515577
- Bad: (TS15, RT-PCR) PMID:28340616
- Barhl2: (TS15, RNA in situ) PMID:24146773
- Bax: (TS15, RT-PCR) PMID:28340616
- Bcl2: (TS15, RT-PCR) PMID:28340616
- Bcl2l1 (BCL2-like 1): (TS15, RT-PCR) PMID:28340616
- Bcs1l: (TS14, immunohistochemistry) PMID:17049929
- Bhmt: (TS14, RT-PCR) PMID:34702858
- Bhmt2: (TS14, RT-PCR) PMID:34702858
- Bicdl1: (TS15, RNA in situ) PMID:20360680; (TS16, RNA in situ) PMID:20360680
- Bmp2: (TS13, RNA in situ) PMID:19393343; (TS14, RNA in situ) PMID:19393343
- Bmp4: (TS14, RNA in situ) PMID:19393343; (TS16, RNA in situ) PMID:9187146; 3 more
- Bmp7: (TS14, RNA in situ) PMID:19393343; (TS16, RNA in situ) PMID:9187146; 1 more
- Bmper: (TS15, knock-in reporter) PMID:18789316; (TS14, RNA in situ) PMID:14516682; 4 more
- Bmpr1a: (TS14, RNA in situ) PMID:19393343; (TS13, RNA in situ) PMID:19393343
- Bmpr1b (bone morphogenetic protein receptor, type 1B): (TS14, RNA in situ) PMID:19393343; (TS13, RNA in situ) PMID:19393343
- Bmpr2: (TS13, RNA in situ) PMID:19393343; (TS14, RNA in situ) PMID:19393343
- Boc: (TS13, RNA in situ) PMID:11891987; (TS15, RNA in situ) PMID:11891987
- C1ql1: (TS16, RT-PCR) PMID:20525073
- C1ql2: (TS16, RT-PCR) PMID:20525073
- C1ql4: (TS16, RT-PCR) PMID:20525073
- Ca10: (TS16, immunohistochemistry) PMID:12531530
- Ca11: (TS16, immunohistochemistry) PMID:12531530
- Ca8: (TS16, immunohistochemistry) PMID:12531530
- Carf: (TS16, western) PMID:20519520; (TS16, RT-PCR) PMID:20519520
- Carm1 (coactivator-associated arginine methyltransferase 1): (TS15, RNA in situ) PMID:19598128
- Casp3: (TS15, immunohistochemistry) PMID:23221804; (TS15, immunohistochemistry) PMID:31232685; 4 more
- Cbs: (TS15, RNA in situ) PMID:12588964; (TS14, RT-PCR) PMID:34702858
- Ccn2: (TS14, immunohistochemistry) PMID:18481203
- Ccn5: (TS14, immunohistochemistry) PMID:18481203
- Ccser2: (TS16, RT-PCR) PMID:36795749
- Cdc45: (TS15, RNA in situ) PMID:10051334
- Cdca8: (TS16, northern) PMID:18337066; (TS14, RNA in situ) PMID:18311593
- Cdh1: (TS13, immunohistochemistry) PMID:1295725; (TS12, immunohistochemistry) PMID:1295725
- Cdh2: (TS15, RNA in situ) PMID:8404540
- Cdk12: (TS15, western) PMID:24999027
- Cdk13: (TS15, western) PMID:24999027
- Cdk4: (TS15, RNA in situ) PMID:24146773
- Cdk5: (TS16, western) PMID:20724472
- Cdk5r1 (cyclin dependent kinase 5, regulatory subunit 1): (TS16, western) PMID:20724472
- Cdkn1b: (TS15, immunohistochemistry) PMID:11218061
- Cdkn1c: (TS15, immunohistochemistry) PMID:11218061; (TS15, RNA in situ) PMID:7729684
- Cdon: (TS15, RNA in situ) PMID:10974670
- Celsr1: (TS16, RNA in situ) PMID:9858697; (TS12, RNA in situ) PMID:9858697
- Celsr2: (TS12, RNA in situ) PMID:11677057
- Celsr3: (TS15, RNA in situ) PMID:11677057
- Cenpu: (TS15, RNA in situ) PMID:23724000
- Cfl1 (cofilin 1, non-muscle): (TS15, immunohistochemistry) PMID:28340616
- Chdh: (TS14, RT-PCR) PMID:34702858
- Chka: (TS14, RT-PCR) PMID:34702858
- Chkb: (TS14, RT-PCR) PMID:34702858
- Chpt1: (TS14, RT-PCR) PMID:34702858
- Cited2 (Cbp/p300-interacting transactivator, with Glu/Asp-rich carboxy-terminal domain, 2): (TS14, RNA in situ) PMID:9533950; (TS15, RNA in situ) PMID:19598128; 2 more
- Clic6: (TS15, RNA in situ) PMID:12466855
- Col2a1: (TS15, RNA in situ) PMID:8405667
- Cops8 (COP9 signalosome subunit 8): (TS15, immunohistochemistry) PMID:14636993
- Cpne5: (TS15, RT-PCR) PMID:18614158
- Cpne6: (TS16, northern) PMID:9645480
- Crabp1: (TS14, immunohistochemistry) PMID:1966832; (TS13, RNA in situ) PMID:1849812; 1 more
- Crabp2: (TS15, RNA in situ) PMID:1333403
- Crebbp: (TS15, RNA in situ) PMID:19598128
- Csrnp3: (TS16, RT-PCR) PMID:18291095
- Cthrc1 (collagen triple helix repeat containing 1): (TS13, RNA in situ) PMID:16678498
- Dab2: (TS15, RNA in situ) PMID:15769480
- Dach1 (dachshund family transcription factor 1): (TS16, RNA in situ) PMID:11238885
- Dclk1: (TS16, western) PMID:17313568; (TS12, RNA in situ) PMID:17313568
- Ddb1 (damage specific DNA binding protein 1): (TS16, western) PMID:32299058
- Dip2a (disco interacting protein 2 homolog A): (TS15, RNA in situ) PMID:12466855
- Dixdc1: (TS16, western) PMID:20624590; (TS13, RNA in situ) PMID:16378754
- Dkk1: (TS15, RNA in situ) PMID:15053977
- Dkk2: (TS15, RNA in situ) PMID:15053977
- Dkk3: (TS15, RNA in situ) PMID:15053977
- Dlc1: (TS16, RNA in situ) PMID:15710412
- Dll1: (TS15, RNA in situ) PMID:17116431; (TS15, RNA in situ) PMID:12354787
- Dll3: (TS13, RNA in situ) PMID:9272948
- Dlx1: (TS16, RNA in situ) PMID:1676488
- Dlx2: (TS15, RNA in situ) PMID:24146773
- Dlx5: (TS14, RNA in situ) PMID:23425387
- Dmbx1: (TS15, RNA in situ) PMID:11731459; (TS15, RNA in situ) PMID:19615442; 2 more
- Dmgdh: (TS14, RT-PCR) PMID:34702858
- Dnmt1: (TS13, RNA in situ) PMID:17931718
- Dpf1 (double PHD fingers 1): (TS16, northern) PMID:10602997; (TS15, northern) PMID:10602997
- Dpf2: (TS16, northern) PMID:10602997; (TS15, northern) PMID:10602997
- Dusp6: (TS15, RNA in situ) PMID:16831426
- Dvl3: (TS13, RNA in situ) PMID:8922524
- Dyrk1a (dual-specificity tyrosine phosphorylation regulated kinase 1a): (TS16, RNA in situ) PMID:24352425
- Eaf2: (TS16, RNA in situ) PMID:14517999
- Efna5: (TS15, RNA in situ) PMID:23425387
- Efnb1: (TS11, RNA in situ) PMID:8903354
- Efnb2: (TS15, knock-in reporter) PMID:11880349
- Eftud2: (TS15, RNA in situ) PMID:31276534
- Egfl7: (TS15, RNA in situ) PMID:15162510
- Egr2: (TS11, RNA in situ) PMID:1295734; (TS13, RNA in situ) PMID:11025215
- Elavl2: (TS15, RNA in situ) PMID:24146773
- Emb: (TS13, RNA in situ) PMID:9639355; (TS15, RNA in situ) PMID:1965893
- Emx1: (TS15, RNA in situ) PMID:1352754; (TS16, RNA in situ) PMID:1352754; 1 more
- Emx2: (TS15, RT-PCR) PMID:20667915; (TS15, RNA in situ) PMID:24146773; 3 more
- En1: (TS13, RNA in situ) PMID:12736208; (TS13, RNA in situ) PMID:8812055; 8 more
- En2: (TS13, RNA in situ) PMID:2454212; (TS13, RNA in situ) PMID:10640701; 5 more
- Eomes: (TS15, RNA in situ) PMID:24146773
- Ep300 (E1A binding protein p300): (TS13, immunohistochemistry) PMID:19598128
- Epha4: (TS12, RNA in situ) PMID:1295734; (TS11, RNA in situ) PMID:9256343; 1 more
- Epha7: (TS15, RNA in situ) PMID:23425387; (TS11, RNA in situ) PMID:8806819
- Ephb2: (TS16, RNA in situ) PMID:7947319
- Eps8: (TS15, RT-PCR) PMID:28340616
- Etv5: (TS14, RNA in situ) PMID:24650709; (TS15, RNA in situ) PMID:24146773
- Eya1: (TS15, RNA in situ) PMID:9006082
- Eya2: (TS15, RNA in situ) PMID:9006082
- Ezr (ezrin): (TS15, RT-PCR) PMID:28340616
- Fadd: (TS16, RNA in situ) PMID:9506948
- Fam181a: (TS14, RNA in situ) PMID:26407640; (TS16, RNA in situ) PMID:26407640; 2 more
- Fancc: (TS14, RNA in situ) PMID:8789444
- Fgd5: (TS16, RNA in situ) PMID:22328776
- Fgf15: (TS15, RNA in situ) PMID:9310317
- Fgf18: (TS12, RNA in situ) PMID:14602678; (TS15, RNA in situ) PMID:31290205; 1 more
- Fgf8: (TS14, RNA in situ) PMID:12736208; (TS14, RNA in situ) PMID:9226455; 12 more
- Fgfr1: (TS16, RNase protection) PMID:1715572; (TS15, RNA in situ) PMID:1321062; 1 more
- Fgfr2: (TS14, RNA in situ) PMID:14517998; (TS12, RNA in situ) PMID:14517998; 4 more
- Firre (functional intergenic repeating RNA element): (TS14, RNA in situ) PMID:31723143
- Flrt3: (TS12, RNA in situ) PMID:16872596
- Fmn2: (TS15, RNA in situ) PMID:10781961
- Foxa1: (TS14, RNA in situ) PMID:8375339
- Foxa2: (TS13, RNA in situ) PMID:10079226; (TS13, RNA in situ) PMID:31006510; 1 more
- Foxc1: (TS13, RNA in situ) PMID:8375339
- Foxd4: (TS11, RNA in situ) PMID:9449667
- Foxe3: (TS14, RNA in situ) PMID:10890982
- Foxf1: (TS15, knock-in reporter) PMID:12711542
- Foxg1: (TS12, knock-in reporter) PMID:10498272; (TS12, RNA in situ) PMID:8575293; 3 more
- Foxi2: (TS12, RNA in situ) PMID:15376323; (TS13, RNA in situ) PMID:15376323; 1 more
- Foxj3 (forkhead box J3): (TS15, RNA in situ) PMID:15366017
- Foxo1: (TS12, knock-in reporter) PMID:21397048
- Frrs1l: (TS15, RNA in situ) PMID:15939374
- Fscn1: (TS15, RNA in situ) PMID:15465486
- Fyn: (TS13, immunohistochemistry)
- Fzd10: (TS13, RNA in situ) PMID:19056517
- Fzd3: (TS14, RNA in situ) PMID:10559494; (TS13, RNA in situ) PMID:10559494; 1 more
- Fzd5: (TS15, RNA in situ) PMID:35831952
- Fzd6: (TS15, RNA in situ) PMID:17582687
- Fzd7: (TS15, RNA in situ) PMID:35831952; (TS15, RNA in situ) PMID:10559494; 2 more
- Fzd9: (TS13, RNA in situ) PMID:10559494
- Gadd45b: (TS13, RNA in situ) PMID:21843656
- Gamt: (TS14, RT-PCR) PMID:34702858
- Gap43: (TS14, immunohistochemistry) PMID:8078103
- Gata2: (TS15, RNA in situ) PMID:24146773
- Gbx2: (TS15, RNA in situ) PMID:24146773; (TS13, RNA in situ) PMID:14651936; 1 more
- Gdap1: (TS12, northern) PMID:10217254
- Gdnf: (TS13, RNA in situ) PMID:8808409; (TS15, RNA in situ) PMID:8808409; 1 more
- Gja1: (TS15, immunohistochemistry) PMID:1315676; (TS14, immunohistochemistry) PMID:1315676; 1 more
- Gjd2: (TS11, RT-PCR) PMID:11117498; (TS15, RT-PCR) PMID:11117498; 1 more
- Gli3: (TS15, RNA in situ) PMID:24146773
- Gnao1: (TS14, immunohistochemistry) PMID:8078103
- Gnb1 (guanine nucleotide binding protein (G protein), beta 1): (TS14, knock-in reporter) PMID:20186915
- Gnmt: (TS14, RT-PCR) PMID:34702858
- Gpc1: (TS16, RT-PCR) PMID:12761845; (TS15, RNA in situ) PMID:17107664
- Gpc2: (TS15, RNA in situ) PMID:17107664; (TS12, RNA in situ) PMID:17107664; 1 more
- Gpc3: (TS15, RNA in situ) PMID:17107664; (TS16, RT-PCR) PMID:12761845
- Gpc4: (TS11, RNA in situ) PMID:22761013; (TS16, RT-PCR) PMID:12761845
- Gpc6: (TS15, RNA in situ) PMID:17107664; (TS12, RNA in situ) PMID:17107664; 1 more
- Gpx4: (TS13, immunohistochemistry) PMID:25313597; (TS15, RNA in situ) PMID:16684775; 2 more
- Grb10: (TS16, RT-PCR) PMID:17101788
- Grik3: (TS11, RNA in situ) PMID:22008794
- Gtf2i: (TS14, immunohistochemistry) PMID:20642858; (TS15, RT-PCR) PMID:32313931; 2 more
- Gtf2ird1: (TS13, immunohistochemistry) PMID:12971990; (TS15, immunohistochemistry) PMID:12971990; 2 more
- H3f3a: (TS15, RNA in situ) PMID:24249052
- Hcn4: (TS16, RNA in situ) PMID:14643687
- Hectd1: (TS13, RT-PCR) PMID:31301385
- Hes3: (TS15, RNA in situ) PMID:24146773; (TS13, RNA in situ) PMID:24780627; 1 more
- Hes5: (TS15, immunohistochemistry) PMID:16061358; (TS15, RNA in situ) PMID:18445292; 3 more
- Hes6: (TS14, RNA in situ) PMID:10906477; (TS15, RNA in situ) PMID:10906477; 1 more
- Hesx1: (TS11, RNA in situ) PMID:11748135; (TS11, RNA in situ) PMID:10431240; 2 more
- Hexim1: (TS16, RT-PCR) PMID:29091296
- Hif1a: (TS15, RNA in situ) PMID:9545558
- Hmga1: (TS16, RT-PCR) PMID:29091296
- Hnrnpab (heterogeneous nuclear ribonucleoprotein A/B): (TS15, RNA in situ) PMID:24146773
- Homez: (TS15, RNA in situ) PMID:12925734
- Hook3: (TS16, western) PMID:20152126
- Hoxa7: (TS15, RNA in situ) PMID:24146773
- Hoxb1: (TS15, RNA in situ) PMID:24146773
- Hoxb5: (TS13, immunohistochemistry) PMID:1353982; (TS12, immunohistochemistry) PMID:1353982
- Hs6st1: (TS14, RNA in situ) PMID:15499561; (TS15, RNA in situ) PMID:15499561
- Hsd17b7: (TS15, RNA in situ) PMID:18669642
- Hsf2: (TS15, RNA in situ) PMID:9122205
- Hsp90ab1: (TS15, RNA in situ) PMID:24146773
- Hspa5 (heat shock protein family A (Hsp70) member 5): (TS15, immunohistochemistry) PMID:10926097
- Hyal2: (TS16, RT-PCR) PMID:9790770
- Id1: (TS14, RNA in situ) PMID:1361374; (TS15, RNA in situ) PMID:1361374
- Id3 (inhibitor of DNA binding 3): (TS15, RNA in situ) PMID:7547505; (TS15, RNA in situ) PMID:24146773
- Ifitm1: (TS13, knock-in reporter) PMID:23115618; (TS15, knock-in reporter) PMID:23115618; 1 more
- Ilkap: (TS15, RT-PCR) PMID:28340616
- Impa1: (TS15, RNA in situ) PMID:38855924
- Ippk: (TS14, knock-in reporter) PMID:15939868
- Irx1: (TS15, RNA in situ) PMID:24146773
- Irx3: (TS13, immunohistochemistry) PMID:29109536; (TS15, immunohistochemistry) PMID:29109536; 2 more
- Isl1: (TS15, RNA in situ) PMID:24146773
- Isl2: (TS15, RNA in situ) PMID:24146773
- Isyna1: (TS15, RNA in situ) PMID:38855924
- Jag1: (TS15, RNA in situ) PMID:16061358
- Jarid2 (jumonji and AT-rich interaction domain containing 2): (TS15, RNA in situ) PMID:24146773
- Kat5: (TS15, RNA in situ) PMID:17517537
- Kat8: (TS15, RNA in situ) PMID:17517537
- Katnb1: (TS13, knock-in reporter) PMID:28791777; (TS15, knock-in reporter) PMID:28791777
- Kcne1: (TS14, knock-in reporter) PMID:12741710; (TS13, knock-in reporter) PMID:12741710
- Kcnh2: (TS15, RNA in situ) PMID:14643686
- Kcnh6: (TS15, RNA in situ) PMID:14643686
- Kcnh7: (TS15, RNA in situ) PMID:14643686
- Khdrbs1 (KH domain containing, RNA binding, signal transduction associated 1): (TS15, RNA in situ) PMID:24146773
- Kirrel1: (TS15, RNA in situ) PMID:22205279
- Kmt2c: (TS14, RNA in situ) PMID:16459028; (TS15, RNA in situ) PMID:16459028
- Larp7: (TS16, RT-PCR) PMID:29091296
- Lasp1: (TS15, RT-PCR) PMID:28340616
- Lhx2: (TS15, RNA in situ) PMID:24146773
- Limk1: (TS15, RNA in situ) PMID:8541208
- Lin28a: (TS13, western) PMID:23806711
- Lix1: (TS13, RNA in situ) PMID:12638132
- Lmbrd1: (TS14, RT-PCR) PMID:34702858
- Lmx1a: (TS15, RNA in situ) PMID:24146773
- Lmx1b: (TS15, RNA in situ) PMID:24146773
- Lonp2: (TS13, RNA in situ) PMID:17931718
- Lpp: (TS15, RT-PCR) PMID:28340616
- Lss: (TS15, RNA in situ) PMID:12466855
- Mab21l2: (TS13, RNA in situ) PMID:10495284
- Mad1l1: (TS16, RT-PCR) PMID:36357673
- Mafb: (TS14, RNA in situ) PMID:11880356; (TS11, RNA in situ) PMID:12798298
- Maged1: (TS16, western) PMID:12204258; (TS16, RT-PCR) PMID:12204258
- Map3k4: (TS14, RNA in situ) PMID:15731347
- Marcks: (TS13, immunohistochemistry) PMID:8922669
- Marcksl1: (TS13, RNA in situ) PMID:8700893; (TS15, RNA in situ) PMID:8700893
- Mat2a: (TS14, RT-PCR) PMID:34702858
- Mat2b: (TS14, RT-PCR) PMID:34702858
- Mbnl2: (TS15, RNA in situ) PMID:12915312
- Mbnl3: (TS15, RNA in situ) PMID:12915312
- Mcc (mutated in colorectal cancers): (TS15, knock-in reporter) PMID:22016184
- Mcm2: (TS15, RNA in situ) PMID:24146773
- Mdk: (TS15, immunohistochemistry) PMID:7867507; (TS15, RNA in situ) PMID:1689730
- Mef2d: (TS16, western) PMID:20519520
- Meis2: (TS13, RNA in situ) PMID:9337138; (TS15, RNA in situ) PMID:24146773
- Melk: (TS14, RNA in situ) PMID:16061694
- Mest: (TS15, RNA in situ) PMID:7550314; (TS15, RNA in situ) PMID:24449834; 1 more
- Met (met proto-oncogene, receptor tyrosine kinase): (TS11, RNA in situ) PMID:8631159
- Mga: (TS13, knock-in reporter) PMID:29066359
- Mib1: (TS15, immunohistochemistry) PMID:16061358
- Mir103-1 (microRNA 103-1): (TS15, RNA in situ) PMID:20558326
- Mir103-2: (TS15, RNA in situ) PMID:20558326
- Mir107: (TS15, RNA in situ) PMID:20558326
- Mir124a-1: (TS13, RT-PCR) PMID:21770019; (TS15, RT-PCR) PMID:21770019; 1 more
- Mir124a-2: (TS13, RT-PCR) PMID:21770019; (TS15, RT-PCR) PMID:21770019; 1 more
